HP_ATTENUATION_OF_RETINAL_BLOOD_VESSELS
Homo sapiens, MSigDB 2026.2.Hs, Human Phenotype Ontology

Attenuation of retinal blood vessels. Narrowing of the retinal blood vessels, both arterioles and venules. [PMID:22661482]

Exact source: HP:0007843

Members (160):
LCA5, PRPF6, RP2, CERKL, RDH11, SEMA4A, DHDDS, RNU4-2, BBS9, ADAM9, RNU6-2, CRB1, FSCN2, HK1, BBS2, CA4, PDE6G, COQ8B, SNRNP200, USP45, RNU6-8, HLA-A, BBS5, GGCX, CFAP418,
EYS, MAK, KIZ, NR2E3, RHO, CNGA3, RPGR, FLVCR1, WDR19, UBAP1L, PDE6B, HGSNAT, FDXR, ARHGEF18, TUB, SCAPER, RBP3, ZNF408, FAM161A, DRAM2, CCDC28B, PRPF8, GUCA1B, PRPF3, NMNAT1,
CLN3, AHI1, RP1L1, TULP1, OFD1, ZNF513, TOPORS, CNGB3, TLCD3B, PRPH2, CNGB1, AGBL5, CABP4, BBS1, PITPNM3, RAX2, RDH12, CACNA2D4, SLC6A6, CLCC1, ARL2BP, RTTN, IDH3A, NUS1, MKS1,
TTLL5, GUCY2D, ERCC4, SLC24A1, RP9, USH2A, ABCA4, PRCD, PDE6A, CDHR1, HKDC1, POC1B, FSD1L, RDH5, GUCA1A, TMEM216, IMPG2, ROM1, RAB28, SSBP1, CHM, KLHL7, IDH3B, OPN1LW, RIMS1,
TTC8, ARL3, ATF6, SPATA7, SAXO6, NEK2, IFT140, CFAP20, AHR, AIPL1, PDE6C, RNU6-1, CACNA1F, MERTK, UNC119, SAG, DHX38, KCNJ13, RPE65, IMPDH1, OPN1MW, RPGRIP1, CLRN1, ALMS1, CFAP410,
RGR, PRPF31, CC2D2A, OTX2, TRNT1, HARS1, LRAT, REEP6, POMGNT1, RLBP1, PDE6H, COL18A1, PCARE, FGF12, GNAT2, CRX, TBC1D32, RP1, MFSD8, NRL, RNU6-9, IFT88, IFT172, ARL6, BEST1,
IFT43, PROM1, CNNM4, IMPG1, KIAA1549, PRPF4, MVK, CNGA1, SLC7A14, ARV1
